Transcription factor: ZNF831 (zinc finger protein 831)
Species: Homo sapiens
Database: ChEA3 tissue library, hematopoietic
Content: genes co-expressed with the factor in samples of this tissue

Co-expressed genes (300):
ZAP70, FCMR, SPOCK2, ETS1, TRBV29-1, TBC1D10C, CARD11, GZMM, CD247, IL10RA, TRDV3, BLK, CYTH1, TRAJ57, KLRK1, TRDC, LOC100421166, TRAJ12, YAP1P1, CD3E, TRAJ3, TRAJ58, SPTBN5, RP11-686D22.10, ZNF592,
RP11-667M19.5, TRDJ4, TRAJ1, TRAJ56, RP11-223J15.2, SPEM2, PTGES3P5, RXFP3, RP1-172N19.1, OR5AL1, RP11-79M21.3, MARK2P4, RP11-118H4.3, RP4-724P12.2, UBTFL3, RP11-456A14.1, CXCL1P1, CLDN25, OR4K6P, EIF5P2, AF238378.7, RP11-44N17.2, ELL2P3, MTCO2P5, WNT8A,
TRAJ10, PTPRCAP, RP11-25D10.2, ST6GALNAC2P1, OR2AL1P, RP11-561N12.8, OR5AC2, HMGB3P32, RP11-810H18.1, OR4A18P, CD7, RP11-1348G14.6, RP4-666O22.3, PIGPP4, KLRF1, LIPF, RP11-428I12.1, TRAJ59, RP11-397K18.1, TRAJ4, SH2D1B, AC009274.6, LYZL4, RP11-616K6.1, PGAM1P13,
OR51A4, TRIM63, THAP12P4, TRAJ60, TRAJ61, GNLY, RP11-746M1.2, RP1-217P22.2, FGD3, VN1R4, HLA-E, RP11-787P24.4, KRTAP2-2, AC060834.2, RP11-104H15.12, LCE2B, RP11-1037D22.1, PRF1, CLIC3, ADAM7, PRAMEF30P, RAPGEF1, SIT1, TMC6, TRBC1,
RSPH1, DBX1, FAM90A27P, IL18RAP, ACOT12, IL2RB, CD2, RP11-96F8.1, RP11-68D16.2, BMF, RP11-174C7.1, OBSCN-AS1, AGTR2, SASH3, TBX21, TIGIT, NOP56P2, GZMA, RP11-101E19.7, SRMS, LBH, VOPP1, GAPDHP15, HLA-B, RP11-139G7.1,
PATJ, RP11-548K12.3, HEATR9, RP11-429A20.2, KLRC4-KLRK1, ARHGAP45, CXCR3, LIMD2, CFL1P8, ARHGAP9, WIZP1, RP11-28B23.1, SP140, DTHD1, LLNLF-18A12.1, FCER2, SIRPG, AC013264.1, TRAJ2, IL4R, ARHGAP24, OLA1P1, MAP2K5, DMRT2, FCRLA,
SEPTIN9, CALHM4, ARHGEF1, WNT1, PGGHG, RP11-339F13.2, S1PR5, TRBJ1-4, PVRIG, TRAJ38, KRTAP13-4, HLA-C, HMGB3P27, CD79A, ZFYVE9P2, KRTAP7-1, FGFBP2, TAS2R63P, TRAJ39, BSNDP4, TRBJ1-6, RP11-440D17.2, CA10, FBXO2, SLAMF6,
CORO1A, TRAJ55, EFCAB10, CTLA4, RALGPS2, MS4A1, PPEF1, KLRC2, TXNDC12, FTLP3, IL32, RP11-195C7.2, GZMK, PLCH2, TXNIP, ASIC5, HSD3BP1, CELSR1, AKNA, CTSW, HPRT1P3, TLR9, GZMOP, TRUB2, CALM1,
ICE2P2, FTH1P22, MAPK8IP3, TRGV7, OR10AG1, PIK3IP1, XCL1, COX6A2, RP11-1094M14.8, FAM53B, SPTSSB, ABHD17A, SEPTIN1, TRBC2, TRAJ7, ZMIZ2, TRGV5P, ZCCHC18, TRAJ53, LIME1, SAGE4P, HLA-A, IKZF3, CBX7, RP4-742C19.12,
LL22NC03-24A12.9, BIRC8, OR8U3, TEX38, NELL2, GGA2, EEIG1, SNRNP70, MMP23A, RP4-583P15.15, KIR2DL4, CDHR1, DOK2, TCF7, PDLIM2, IGHM, FMOD, USP28, RP11-277P12.6, STAT6, LTB, TRBV2, PSTPIP1, RP11-395A23.1, ACAP1,
TP53I13, TRAV26-1, SRCIN1, MYH13, BTG1, SAMD3, ATOH7, EHD1, CXCR5, AC010086.1, SH3BP5, SLC22A8, RASAL3, RPL32P33, PI16, SPON2, TRAJ5, TRBV11-3, ADAM2, RPL34P17, SRSF5, GZMB, AC090505.5, ANAPC2, LSP1,
TRBV11-1, CHN2, GIMAP4, MLLT6, OR52Y1P, PRSS1, KIR2DL2, STK10, ARHGAP30, BTG2, LITAF, RP11-676F20.2, CLN6, RP11-677M14.5, CHIAP1, IZUMO4, E2F3P1, CROCCP3, DNAJB2, ZSCAN31, SH2D2A, CXCR4, CD8A, DOK7, RP11-815I9.3
